single-stranded RNA binding
Candidozyma auris, Gene Ontology annotations

Binding to single-stranded RNA.

Identifier: GO:0003727
Synonyms: ssRNA binding
Parent terms: is a RNA binding
Child terms with annotated genes: poly-pyrimidine tract binding (6); RNA strand annealing activity (1); poly-purine tract binding (1)
Aspect: molecular function
Evidence codes: IEA electronic annotation

Genes annotated directly (3):
- B9J08_001105: contributes to, IEA
- B9J08_002424: contributes to, IEA
- B9J08_003467: contributes to, IEA

Further genes annotated to more specific terms (8):
- B9J08_001077
- B9J08_002253
- B9J08_005486
- B9J08_000570
- B9J08_002609
- B9J08_004077
- B9J08_001871
- B9J08_005449
